RHBDL3 (Homo sapiens): relations recorded in curated interaction databases

RHBDL3 interacts with BIK (BioGRID) [PMID 22795130]; EIF2AK3 (BioGRID) [PMID 22795130]; PTCRA (BioGRID) [PMID 22795130]; VCP (BioGRID) [PMID 22795130].